condensin complex
Homo sapiens, miEAA, miRPathDB GO Cellular component mature

microRNAs (4):
hsa-miR-1-3p hsa-miR-193b-3p hsa-miR-215-5p hsa-miR-484
